Organism: Homo sapiens
Source: DisGeNET, all sources
Class: Disease or Syndrome

Score below 0.1, mostly text-mined (7):
ACE ALB EDN1 HLA-DRB1 TRIM21 RO60 RBM45

Disease: Scleroderma renal crisis
UMLS: C1262147
